# protein localization to basolateral plasma membrane

Organism: Homo sapiens
Source: Harmonizome dataset GO Biological Process Annotations 2023
Set type: biological process
Association: gene-biological process associations from curated gene annotations
Measurement: association by literature curation

A process in which a protein is transported to, or maintained in, a location within a basolateral plasma membrane. (Gene Ontology, GO_1903361)

Genes (7):
AP4M1 CAV1 LIN7A LIN7B LIN7C PDZD11 RAB10

Link: http://amigo.geneontology.org/amigo/term/GO_1903361
